Compound: COMPOUND 13AC [PMID: 33256400]
Species: Homo sapiens
Database: DGIdb

Targets (5):
- FLT3 (fms related receptor tyrosine kinase 3): inhibitor; GuideToPharmacology
- JAK1 (Janus kinase 1): inhibitor; GuideToPharmacology
- JAK2 (Janus kinase 2): inhibitor; GuideToPharmacology
- JAK3 (Janus kinase 3): inhibitor; GuideToPharmacology
- TYK2 (tyrosine kinase 2): inhibitor; GuideToPharmacology
